Organism: Homo sapiens
Source: Enrichr library DSigDB
Set type: genes related to a drug: targets, kinase assay hits, perturbation signatures and literature links
Resource: http://tanlab.ucdenver.edu/DSigDB/DSigDBv1.0/

Genes (12):
CYP1A2 CYP2C19 CYP2C9 CYP2D6 CYP3A4 DRD3 HSD17B10 KLK7 SLC5A7 TDP1 TOP2A TOP2B

Set: ofloxacin TTD 00009894
